Organism: Mus musculus
Source: Rat Genome Database disease ontology annotations
Evidence codes: IAGP association of genotype and phenotype; ISO sequence orthology

Genes annotated directly (1):
- Lbr (lamin B receptor): IAGP from MouseDO; IAGP PMID:12490533; ISO from CTD; 3 more | susceptibility, ISO PMID:12118250

Further genes annotated to more specific terms (1):
- Nbas (neuroblastoma amplified sequence)

Disease: Pelger-Huet anomaly
A hematopoietic system disease characterized by white blood cells with unusually shaped nuclei that has material basis in heterozygous mutation in LBR on chromosome 1q42.12.
Identifier: DOID:9631
Synonyms: ovoid neutrophil nuclei, developmental delay, epilepsy and skeletal abnormalities; Pelger-Huet nuclear anomaly; Pelger-Huët anomaly; Pelger-Huët nuclear anomaly; PHA; pseudo Pelger-Huet anomaly
Parent terms: is a autosomal dominant disease; is a leukocyte disease
Child terms with annotated genes: Short Stature, Optic Nerve Atrophy, and Pelger-Huet Anomaly (1); PELGER-HUET ANOMALY WITH MILD SKELETAL ANOMALIES (1)
